Organism: Homo sapiens
Source: miEAA, miRPathDB GO Biological process mature

microRNAs (5):
hsa-miR-125b-5p, hsa-miR-199a-5p, hsa-miR-21-5p, hsa-miR-29b-3p, hsa-miR-4799-5p

microRNA set: regulation of hormone metabolic process
